GOBP_MITOCHONDRIAL_RNA_3_END_PROCESSING
Mus musculus, MSigDB 2026.2.Mm, GO biological process

mitochondrial RNA 3'-end processing

Exact source: GO:0000965

Members (9):
- Trmt10c (tRNA methyltransferase 10C, mitochondrial RNase P subunit)
- Trnt1 (tRNA nucleotidyl transferase, CCA-adding, 1)
- Elac2 (elaC ribonuclease Z 2)
- Supv3l1 (suppressor of var1, 3-like 1 (S. cerevisiae))
- Mtpap (mitochondrial poly(A) polymerase)
- Angel1 (angel homolog 1)
- Hsd17b10 (hydroxysteroid (17-beta) dehydrogenase 10)
- Pnpt1 (polyribonucleotide nucleotidyltransferase 1)
- Angel2 (angel homolog 2)
